microRNA: hsa-miR-124-3p (part 3 of 3)
Species: Homo sapiens
Database: DIANA-TarBase v9

Targets supported by Microarrays, continued:
TPCN2, PLPP1, PUM3, DNMT1, EREG, NHLRC3, WASF4P, NOP14, TOMM70, KIF7, SNRNP40, TIMM21, TGFB1, PLEKHG4, SQOR, SDC1, NRF1, PYCARD, MBL2, RIPPLY3, PDCD10, LGR4, SPTY2D1, WRAP53, SAP30,
MIPOL1, CD7, SMIM1, TMEM209, ASPHD1, TMEM156, POLR1G, GCA, USP5, FOXA1, PRRX2, REEP4, EBF4, NLGN4Y, MYBBP1A, ABRAXAS1, POU2AF1, HFM1, HNRNPA0, NEK9, SEC22C, NUFIP1, COPS5, SLAIN2, ADGRG2,
PLSCR1, BID, GRHL1, INHA, SRPX, ARSI, AGA, URI1, ERMAP, SLC9A9, SEC14L3, MRPL43, PSMG1, MYC, PPRC1, CAT, RGN, ARFIP1, ZNF43, IFIT2, IPO4, FCF1, TMEM44, RTN4RL2, TNFRSF10D,
PLAC8, KNSTRN, SLC25A13, LRRC8C, PPP1R13L, SEPTIN6, RBBP4, H2AZ1, ALKBH3, TNFRSF25, METTL2B, AKT1, PSKH1, AGPAT1, NCF2, SLC27A4, FUCA2, UPK3A, USP36, FADS2, PID1, NRTN, TRIQK, ATG3, ATP6V1G1,
WAPL, SLC1A5, AKR7A2, MAD1L1, LGR5, MASTL, GPR61, ROM1, KCNA5, FGD4, ATP8B3, LCA5L, ELMO3, VGF, FANCG, DRD4, ABCG8, ALG1, ZNF684, PSG3, RPRM, CD86, PMM2, ATP11A, RBP5,
TNS3, PLA2G4A, RIDA, RHNO1, ZNF678, CLN5, CASP6, NCAPD2, FBXL6, CAMP, JAK3, ADAMTSL4, MYDGF, SLCO4C1, CFAP53, RAB5C, RRP15, TENT4A, MYPN, PIWIL4, RAD18, MIA2, RPIA, PHETA2, DSN1,
SSR2, SLC75A1, ZMYND19, BMPR1A, LOXL3, GMPR2, PROSER2, ZHX3, DBR1, GCSAML, AFG1L, RAB8A, FCHSD2, KLHL14, SLC9A3-OT1, ETHE1, MED30, C5, NR2E1, HACD1, CCDC3, SS18L2, STX17, DIO1, LPL,
HEG1, TUBE1, ZNF549, RPL27A, KIAA1143, ANP32A, TTC7A, SLC35A1, ACIN1, C9orf85, KISS1R, RASSF3, MOSMO, DHRS3, SLC26A4, ERP29, LY6D, TMEM192, SNRNP25, WBP2, LCN1, PRPF38A, ARFGAP1, TAF5, SNTA1,
FGFBP1, GNL2, PEX3, CDC42EP3, RABGGTB, HPR, RBL1, MCM4, EML1, SLC37A4, DGKA, MESD, CEP57, TRIM65, CARD14, VAMP5, LSM6, RPP25L, PABPC3, ZNF571, ZCCHC9, ANXA6, EOGT, NOB1, MFSD8,
SGSM3, APOH, PCGF6, MRPS15, ZNF304, NCOA5, LAMB3, SERTAD4, SSNA1, VNN2, SLC5A11, NECTIN2, BABAM1, PGGT1B, PEX16, ZNF823, HAMP, IGF2BP1, IL17RB, SMIM15, NUP37, KANK4, ZNF440, ZNF573, BARX1,
SNX13, SH2D3A, RCHY1, HMGN1, CHCHD7, APBA3, MT-ND6, CTCF, MRTO4, CNOT3, YRDC, TMT1B, SLC38A5, CSPG4, TDRP, EBP, MVD, CCN5, CALCRL, CTH, DPYS, GJB1, DUS4L, ITGA7, ERCC5,
FNDC4, MRPS16, IL18, TRPC6, CNPY2, GNRHR, MRPL16, PPY, SECTM1, LRRC45, RFX2, EIF1AD, UAP1L1, ENSA, SERTAD2, CTRL, RETREG1, TMEM258, MND1, FKBP1B, NAB1, TEX19, TRMT13, NAP1L3, FLNA,
ITIH2, IGIP, FXYD1, TMPO, OSGEPL1, ZP3, RXYLT1, SLC51B, DDX39A, FAM177A1, RAD54B, SPINK1, HS1BP3, TJP3, GPX2, NRG1, DIMT1, P4HB, COL17A1, APOL1, SERPINA10, BCL2A1, SEC24A, PRB2, AKR1B10,
TMEM256, RWDD1, TIPIN, MFAP3, ART4, RAPGEF3, CC2D1A, FABP5, FEN1, COL8A2, NSUN7, MAP3K7CL, MRPS17, SSRP1, MMP26, AK3, MVB12A, CENPO, NOM1, HRH1, ARHGEF1, CLDN1, MADCAM1, DGAT1, PSG9,
CBLL1, KICS2, ZNF483, NAGS, UGT2B4, SANBR, PRELID3A, SELENOO, IL27RA, RUNX2, SLN, SAAL1, DEFB118, MEX3D, CSPP1, DUS1L, ARL6IP5, HAUS2, MGAT2, NGFR, RFX6, MTCH1, IL11, LCN15, DMGDH,
ANGPTL4, TMEM79, NTMT1, POGLUT1, L3HYPDH, HLA-A, PRDX6, FLG, CA5A, DCAF12, RAB11FIP1, ALYREF, C2orf68, BCAP29, CDA, HMBS, CXADR, ACER3, RALA, TMEM135, LYPD3, ZC3H11D, SELENBP1, CBS, PRR5L,
PLK4, OSBPL11, INF2, UBALD2, FGB, AARS1, VSIG10, HMGA1, CENPT, MRPL4, HSD17B2, DDX1, CCDC102B, TRIM4, ECE2, UBE2T, BEND3, C6orf136, INCENP, RINT1, ADSL, TRIM14, DYNLT3, HP, POGLUT3,
INTS13, PRPSAP1, ZFP62, FHOD1, CA9, IGFLR1, LRIT1, SLIRP, ASPSCR1, MICAL1, CDO1, YIF1A, PLAGL1, SPR, CPNE8, RHBDF1, PIBF1, MCCC2, ALPP, SHKBP1, F13B, PHF5A, CYP2U1, SMC5, MTHFD2L,
MPST, MMACHC, ADM5, DSPP, EME1, EVI2A, LIME1, PRKAG1, SLC25A6, UBXN8, BIRC7, ADGRA1, SAMD11, RRP9, TWNK, VIT, KPNA2, CABP1, CTHRC1, CEBPE, LRRC2, CBX3, EIF4A3, GPR161, PARP14,
CDADC1, CPS1, TRIM29, ENTPD7, COL4A4, NR1H4, ZNF788P, IL6, AADAC, RSL24D1, LIN28B, NPTX2, DGKK, OXA1L, JADE3, LGSN, CAPRIN2, REL, CRELD2, HNRNPF, C1QBP, NOLC1, MRPL48, NXN, GUK1,
RPA3, MTARC1, GBP1, LRRC3, IL15RA, PXMP2, KRT33A, DRAM1, MRPL36, HPS3, MAP3K3, ACADM, SLC27A2, TEDC2, AHCYL1, RMI1, ZNF852, CA5B, RABAC1, LYRM7, ZBTB6, ACSS2, CSRP2, CHST9, DRC8,
EBPL, HAUS8, BRINP3, TMED2, SDAD1, ALG5, GUCD1, ARL6IP6, SDCCAG8, CXCL2, PCK1, TMEM267, PARL, VDAC2, SLIRP-OT1, SLC46A3, RPS11, ELF3, SERPINA3, DHRSX, C1orf53, VDAC3, MACIR, ETNPPL, LSMEM2,
APOM, CP, ARLN, HAL, MLKL, CHUK, NPLOC4, CRLS1, EIF5A, ACADL, NFIL3, RPS6KA1, IVD, GORASP2, DOK1, ZFAND3, BTC, MTA1, SLC44A2, ADAM15, ANKS1B, NUP43, GIPC2, SERPINA6, DHRS7B,
HOXC4, SLC38A6, ZC3H15, SLC2A10, ICAM3, FOS, ELOF1, LPAR6, OXNAD1, GDA, THAP4, SLX9, RANBP1, MPIG6B, BOK, RPL10A, GART, SNRPD1, UBXN2A, FBLIM1, CPA6, LIN28A, SULT1E1, SPAG4, ING5,
PIGA, TNFSF10, IQCE, SLC25A43, HAUS5, SLC25A20, DPAGT1, DEGS1, FBL, RAB3IL1, DTYMK, UGT1A10, DBT, CCNYL1, S100G, MAPKAPK3, KIAA0930, ERH, ALG6, ARMCX3, SPP2, HCN2, STAT5A, ELP2, ADM,
NCEH1, TUBB2B, MINPP1, TUT1, NARS2, STK36, MIS18A, TERF1, ALDH8A1, SLC25A10, SLC51A, TMEM102, ATRIP, THRB, ANKS6, NPAT, DCAF5, IL1RAP, TKFC, TOX3, LYVE1, RECQL, AQP11, OPN3, C1orf122,
ZBED10P, SLC19A2, HMGN2, PDAP1, KLC2, TFAM, ARIH2, RAET1E, KLF2, TESC, PSG11, CTSC, ENSG00000206549, IMPACT, PTH2R, KCNK18, RXFP1, SAC3D1, TOMM40, CPN1, FAM114A2, ARHGAP18, EARS2, NUP35, ATF1,
CCDC71, MAPK11, TUB, TOP3B, DNAJA3, ATF7IP2, RAB29, CEP131, KNG1, HOXC9, NPR1, DSC2, MARCHF11, PGK1, TTC32, SRFBP1, HCAR3, RTCB, RHOQ, LAMA1, EDN1, ARRB2, PFDN6, USH2A, MFAP5,
STX18, BRIX1, AMPH, FGL1, SLC47A1, HLX, CHST7, DENND2D, PPIL4, ZNF77, RBIS, ARHGAP22, TMTC2, TGM1, METTL23, PROZ, AIDA, ISOC1, GLMP, TINAG, ZNF808, CYB5R1, KIR2DL3, RPL31, ME2,
ZUP1, TMA16, SURF6, EXOSC3, HAUS3, MATN3, FAM167A, UBE2G1, MBLAC2, SULT1B1, DSCAML1, SLC5A9, CCDC69, ZNF200, IL7, SLC17A9, AFAP1L1, ATL2, GID4, YWHAE, LIN7A, MEP1A, ZNF420, GK, MKX,
ADAMTSL5, MRPL55, KIRREL1, COX16, ISCA2, SH3BP1, MRPL11, BTBD16, ALG10, ZNF765, DNAH5, SLC22A3, TAX1BP3, CEACAM1, WDR36, PRPF3, ACOT11, EID3, CYP2J2, SLC6A14, CRIP1, NUDT1, DBF4, NXT2, DCLRE1B,
ZNF410, TMEM17, DFFB, MTTP, CDH11, ENPP3, LMTK1, ETV4, FAM20B, MRPL49, VPS54, APOO, CENPC, FECH, BET1, RAB20, PTGR1, ALDH4A1, ATF5, SDHAF3, POLR3D, SMCHD1, DNAJC12, CPB2, EFNA1,
LRRC15, PTGS1, ASRGL1, PLEKHB1, FMOD, CEP192, CHCHD10, MTARC2, PTRH2, HAUS6, E2F5, PAXIP1, ZNF91, P3H1, PMCH, CCDC28A, NFE2, PRIM1, MPC2, GTPBP4, RFC2, TRIM15, CD320, REDIC1, EXOSC5,
KTN1, MRRF, ROR1, NT5C1B, NCAPD3, OGFOD2, TMEM121, ISL2, EIF4EBP1, MAP3K8, FIGNL1, RRP36, ZNF253, HOXA3, DDAH2, CHTF18, ERBB2, PFAS, C6, FGA, GGCT, NUDT15, CPED1, SNRPA, PIP5K1B,
TXNDC12, RAB38, AGTR2, ZNF426, PDP2, C6orf89, TMEM18, GTF2H3, SAFB, KDSR, RASSF5, DDX19A, SPAG16, NABP2, CDK7, CBFA2T3, ZNF395, TRRAP, MVK, NUCB1, PRPF19, ATP5IF1, LIN52, SLC22A5, SHFL,
PGK2, DMRT1, ENSG00000145075, XPO6, PAM, GMPR, NUDCD1, ABCB10, FAM13A, CPOX, ORM1, SMIM20, AUNIP, ORC3, RIPOR3, ANKRD36, RILPL2, TOR1AIP1, TRIM7, FA2H, SASS6, SAPCD2, LRR1, SMAGP, PLA2G2A,
TSR2, NIF3L1, CYP24A1, SLC25A1, DNMT3L, ETFB, XKRX, LYRM1, E4F1, AKAP4, ANKRD37, TMC6, EDC3, PAICS, TET1, CLIC4, SLC30A10, RPS6KA4, MAP3K2, ADAMTS1, MRPL37, LSS, OASL, LRRC4, MYD88,
TBC1D5, CFB, GPX7, TMEM141, MPZ, MTAP, TMED9, ZNF57, TIFA, NOP16, RABL3, CASTOR1, GAS2, HAT1, DRAM2, HHEX, SMC3, MAK16, CDC25A, AGTR1, POGLUT2, H3-3A, CAMK2N1, CPLX2, TXNDC9,
RPL30, KCTD3, TUBB4A, ANG, PSMC3IP, FOXF2, TP63, TMEFF2, CYC1, HEATR3, CLDN11, ALDH16A1, RHOF, HSD17B6, C4BPB, GATA6, RHPN2, METTL21A, DZIP1, SYT3, GRAMD2B, ARSL, ACTB, AKR1D1, TGFB1I1,
IL18R1, NUS1, FANCE, AP1M2, FASTKD3, SNORC, HNRNPAB, UCHL5, DTX2, SRMS, TRIM27, CYCS, DNAJC25-GNG10, ZCCHC8, PLA2G7, GRTP1, TRMT10A, KLHDC10, POP7, NEU4, SH2D4A, ATP5MC2, VWA5A, C1GALT1, KCNC4,
SLC13A5, SKIC3, ALG3, CPN2, MMP3, SNAPC4, PLOD2, SLC23A1, MRPS11, MAP3K4, KRTAP8-1, CFI, C8A, SFR1, NR2F6, BLTP3A, SPATA9, PJA2, DCK, PDCD5, NDUFS3, ALB, GEMIN5, KCNS3, CHAC2,
PHGDH, NUDT5, RPL22L1, ZNF267, TEAD4, CLIC3, TLCD4, TMEM54, IFT88, RFC4, BARD1, IGFBP1, MYO19, FAXDC2, ACOX2, MRPL22, SIX4, GCSH, CHEK1, FLVCR1, DTX3L, APOBEC3B, SH3BP2, SH2D1B, WNT5B,
YES1, CCNH, SHLD2P1, TPRKB, QNG1, KCNK1, ZG16B, CDKN2C, STOML2, ANKS3, PRPF31, TBX22, HSD11B2, HDGF, RNF144B, NCBP1, DNAJC17, FAM133A, SLC48A1, MSRB3, PPIH, KANSL2, MPC1, RBM47, SPOCD1,
GSTCD, TRIM38, RBPMS, RAP1B, FGF5, TUBA3D, FLI1, GJB2, S100A2, ATG12, MALSU1, ARMC1, RMI2, MMP19, ANXA4, ZEB1, HEBP2, MRPL58, TAFA2, SLC39A11, RPN1, AKR1A1, NOA1, ABCC3, PIGW,
PLEKHA4, IL1R1, NDE1, LSM5, OR52D1, COQ3, MRPS26, DOK7, UTP4, KRT13, HTRA3, GMPPA, STMN1, GLRX5, CRYAA, RAB42, OVGP1, RGS10, ATP2A1, GALNT3, CCDC138, GABPA, SRSF10, CLMB, NBL1,
LRG1, EGR2, ZSWIM4, GSR, TPST2, COL9A3, TERT, RNF166, SACK1H, BCL6B, PEX6, PUS7, NXT1, RHBDL2, C8orf33, FBXL12, TAF1A, OPLAH, THPO, BPIFB2, GNB1L, MIXL1, ITGB3BP, FCHO1, CEMIP,
RNF212, PNPLA3, ZNF587B, MAGEA8, RASL10A, ACSS3, LYRM2, TREX2, ACSL5, ATPSCKMT, MAML1, MATCAP2

Targets supported by Microarrays, Other (16):
BOD1, CENPL, DHRS1, EIF4B, GCH1, GDPD3, LYZ, RPL10L, RPL23, RPL38, RPLP2, RPS29, TIGD1, TIMM10, TMT1A, TRPM4

Targets supported by Microarrays, Other, PAR-CLIP (2):
AHR TOMM20

Targets supported by Microarrays, Other, PAR-CLIP, RNA-Seq (2):
- AK2 (adenylate kinase 2)
- NECAP2 (NECAP endocytosis associated 2)

Targets supported by Microarrays, Other, PAR-CLIP, RNA-Seq, pSILAC (1):
- CAV1 (caveolin 1)

Targets supported by Microarrays, Other, RNA-Seq (4):
- SUMF1 (sulfatase modifying factor 1)
- SLC2A4RG (SLC2A4 regulator)
- POLR3G (RNA polymerase III subunit G)
- BTG3 (BTG anti-proliferation factor 3)

Targets supported by Microarrays, Other, RNA-Seq, pSILAC (1):
- PLOD3 (procollagen-lysine,2-oxoglutarate 5-dioxygenase 3)

Targets supported by Microarrays, Other, pSILAC (1):
YBX1

Targets supported by Microarrays, PAR-CLIP (131):
ABHD14B, ADPGK, AGPS, ARHGAP19, ARL6IP1, BAG1, BCAT1, BCL2L12, BRWD1, C11orf58, C1orf174, CACYBP, CASP7, CCNG2, COMMD5, CRTAP, CSNK2A2, DENR, DKK1, DPH5, DUSP2, DUSP7, DVL2, ECH1, ELOC,
EMD, EML4, ERMP1, FBXO5, GEN1, GINS3, GNG5, GRAMD1A, GSS, HNRNPDL, HRK, ID4, IFNGR1, KLHL15, KLHL21, KLHL28, KMT5A, LIF, LIN54, LMNB2, LSR, M6PR, MAFF, MARK2, MARVELD2,
MAVS, MINDY2, MIS12, MOB1A, MOB3B, MRPL19, MTFR2, NAA50, NAA80, NAAA, NAT10, NEDD4, NFATC3, NFYA, NLRX1, NUP107, OIP5, OTULINL, PAK1IP1, PARP1, PDCD2, PHACTR4, PLAGL2, PLEKHM2, PODXL2,
POLE3, POLR1F, PPM1G, PRCC, PRIM2, PRTG, PSMB2, PTGS2, RAB14, RAD1, RBM12, RCN2, REPIN1, RHOU, RLIG1, RNF128, RNF41, RPL19, RPS15A, SCFD2, SGPL1, SIGMAR1, SLC16A6, SLC30A7, SLC35G1,
SLC38A2, SLC43A1, SLC7A5, SSR3, ST6GAL1, STC2, SUPT6H, SYNC, TESK2, TFRC, TGFBR2, TGFBR3, TNFRSF12A, TOMM5, TONSL, TOR3A, TRAPPC6B, TRIM28, TRIM37, TRIM71, TSEN54, UBIAD1, URB2, USP47, WRN,
YOD1, ZNF367, ZNF639, ZNF805, ZNF92, ZWILCH

Targets supported by Microarrays, PAR-CLIP, RNA-Seq (56):
- SHC1 (SHC adaptor protein 1)
- SDE2 (spliceosome associated SDE2)
- POLA1 (DNA polymerase alpha 1, catalytic subunit)
- PPP2R1B (protein phosphatase 2 scaffold subunit Abeta)
- NEFH (neurofilament heavy chain)
- BUB1B (BUB1 mitotic checkpoint serine/threonine kinase B)
- CCNA2 (cyclin A2)
- BUB1 (BUB1 mitotic checkpoint serine/threonine kinase)
- PHF19 (PHD finger protein 19)
- SBNO2 (strawberry notch homolog 2)
- SPP1 (secreted phosphoprotein 1)
- MIEF1 (mitochondrial elongation factor 1)
- LDLR (low density lipoprotein receptor)
- ZNF107 (zinc finger protein 107)
- MGST1 (microsomal glutathione S-transferase 1)
- SIVA1 (SIVA1 apoptosis inducing factor)
- SKP2 (S-phase kinase associated protein 2)
- TIPRL (TOR signaling pathway regulator)
- TICRR (TOPBP1 interacting checkpoint and replication regulator)
- SRPRB (SRP receptor subunit beta)
- SDC4 (syndecan 4)
- NEMP1 (nuclear envelope integral membrane protein 1)
- TSC22D4 (TSC22 domain family member 4)
- ANLN (anillin, actin binding protein)
- PRR11 (proline rich 11)
- TMEM214 (transmembrane protein 214)
- TSKU (tsukushi, small leucine rich proteoglycan)
- NUDT19 (nudix hydrolase 19)
- CCN1 (cellular communication network factor 1)
- CAST (calpastatin)
- FSTL1 (follistatin like 1)
- SNX12 (sorting nexin 12)
- RACGAP1 (Rac GTPase activating protein 1)
- FPGS (folylpolyglutamate synthase)
- POLQ (DNA polymerase theta)
- KDELR2 (KDEL endoplasmic reticulum protein retention receptor 2)
- BIRC5 (baculoviral IAP repeat containing 5)
- EIF2B1 (eukaryotic translation initiation factor 2B subunit alpha)
- CDV3 (CDV3 homolog)
- TRIP13 (thyroid hormone receptor interactor 13)
- NUPR1 (nuclear protein 1, transcriptional regulator)
- ABT1 (activator of basal transcription 1)
- AATF (apoptosis antagonizing transcription factor)
- SACK1D (scaffolding CK1 anchoring protein D)
- PON2 (paraoxonase 2)
- PLPP3 (phospholipid phosphatase 3)
- PI4K2B (phosphatidylinositol 4-kinase type 2 beta)
- PTDSS2 (phosphatidylserine synthase 2)
- ATF4 (activating transcription factor 4)
- CCNB1 (cyclin B1)
- CYP1B1 (cytochrome P450 family 1 subfamily B member 1)
- DTL (denticleless E3 ubiquitin protein ligase adapter)
- XBP1 (X-box binding protein 1)
- ANP32E (acidic nuclear phosphoprotein 32 family member E)
- DDIT4 (DNA damage inducible transcript 4)
- GOLT1B (golgi transport 1B)

Targets supported by Microarrays, PAR-CLIP, RNA-Seq, pSILAC (6):
- CAVIN1 (caveolae associated protein 1)
- PDLIM7 (PDZ and LIM domain 7)
- KIF20A (kinesin family member 20A)
- LMNA (lamin A/C)
- HELLS (helicase, lymphoid specific)
- MED10 (mediator complex subunit 10)

Targets supported by Microarrays, PAR-CLIP, pSILAC (13):
- ACTR3 (actin related protein 3)
- ANAPC7 (anaphase promoting complex subunit 7)
- CAPRIN1 (cell cycle associated protein 1)
- CCT3 (chaperonin containing TCP1 subunit 3)
- CDKN2A (cyclin dependent kinase inhibitor 2A)
- DSG2 (desmoglein 2)
- KDM2A (lysine demethylase 2A)
- LIN7C (lin-7 cell polarity scaffold C)
- MOGS (mannosyl-oligosaccharide glucosidase)
- MSN (moesin)
- NGDN (neuroguidin)
- TRPC1 (transient receptor potential cation channel subfamily C member 1)
- ZBTB2 (zinc finger and BTB domain containing 2)

Targets supported by Microarrays, RNA-Seq (321):
DNAJC25, CGNL1, TRAIP, DPY19L1, DNA2, AMMECR1, SLC43A3, CENPN, OTUD4, TCF3, IQGAP3, BRCA1, GINS1, TSLIG3A, TFPI, CENPM, SKA1, DDX21, PTMA, ORAI1, DEPDC1B, PUS1, C14orf93, UBE2C, DLGAP5,
CRB1, LDLRAP1, GAB3, ZHX1, XRCC3, TROAP, STT3A, KIF23, PKN3, LOX, SNX7, MAD2L1, TK1, CENPU, BRCA2, RIN1, MTUS2, PYCR1, SEC24D, RBM17, LYAR, PARPBP, E2F4, LSM10, PBK,
HMMR, FKBP11, ACSL1, EPAS1, POLR1H, NHERF1, FANCI, ID3, EPDR1, HMGB2, CDC20, NEIL3, CENPH, CENPI, CDC45, FANCM, VASN, PLSCR3, SF3B4, USP18, NTF3, IMPA2, FGFR3, CPPED1, MIS18BP1,
WTAP, TBX2, ASF1B, MVP, PEMT, REEP3, RFLNB, FGFR4, PDIA4, NNMT, C3, ITGA3, PIF1, DNMBP, CDK1, CDCA4, HDHD5, TCF19, CABP7, KLHL35, H2AX, NANS, CDCA3, GTSE1, PRC1,
PGM1, ATP5F1D, MAN1A1, CENPK, MCM10, EXO1, SLC16A10, GNPNAT1, CLSPN, SERPINE1, TACC3, SKA3, NCAPG, MKI67, IRAK3, ECT2, CDC25C, BORA, CENPE, DAB1, ZNF273, SMC2, DBI, CEP55, TRIM47,
NCAPH, RFWD3, HSD17B12, FIRRM, ATOH8, SLC19A1, HSPE1, FOXM1, FKBP14, KIFC1, PLK1, LRP10, SPC25, MCM6, CCM2L, TNFRSF11B, NQO1, CAVIN3, SOX18, ZNF101, CA12, NEK2, GMNN, GAS6, NCAPG2,
PRIMA1, RNASEH2A, LOXL1, TES, HSPA5, ADGRD1, CDCA5, MFAP4, ERRFI1, SEC61G, AVPI1, IFIT3, TJP2, BLM, RRS1, CEBPD, KIF14, CEP83, PSRC1, TPD52L2, JUND, DEPP1, TNS4, UHRF1, TMEM97,
TTF2, SSR1, SGO2, DIAPH3, CRYBG1, OCA2, IFIT1, DACT1, CENPF, SPC24, NFE2L3, SCARB1, PTGFRN, CDT1, KNTC1, TEX261, ICAM5, XRCC2, WASHC4, CCNE2, RGS2, LIG1, SORD, USP45, SPDL1,
NUF2, TFPI2, CENPA, RECQL4, APCDD1, TPO, NUSAP1, DHFR, SAT1, LIMD1, ACKR3, PTTG1, UBE2S, DEPDC1, MAL2, CKAP2L, GFPT2, FANCA, LYSMD3, CCL20, ESYT1, CHEK2, RASIP1, FHDC1, MCM5,
FAM107B, LAMA4, ECE1, CDCP1, PRRG1, SLC7A11, KIRREL2, ASPM, ATP10D, MAP2K3, STEAP3, KRT17, LOXL4, FANCD2, CALR, IGFBP4, ZCCHC7, GALNT7, COL18A1, POLE2, SMC4, CRLF1, SPART, CDCA8, PCSK9,
KIF15, RRM2, PTK7, IGFN1, MANF, ID2, CDCA2, MTHFD2, HJURP, ESPL1, RAB32, STIL, GXYLT2, HYOU1, ATP7B, ZNF593, AQP3, GCDH, CCDC18, ZNF680, CENPQ, RAB11FIP5, PRDM13, SELENOS, ARHGAP29,
FAM174A, ATAD3B, CCNB2, KIF18A, IKBIP, CIB1, SPHK1, KDELR3, TTK, SSC4D, CKS2, CCDC59, MCM2, NDC80, SEPTIN11, CALD1, MYBL2, CYB5R3, PGM3, PIK3C2A, FAM89A, BRIP1, PKMYT1, SLC35A2, AIMP1,
KIF4A, MOV10, OGFOD1, CDRT4, SHCBP1, CHAF1A, RAB27A, ESCO2, KIF18B, TIMM9, TTYH1, MICAL2, MGME1, SARNP, MELK, CENPW, ID1, ARHGAP11A, CYP2W1, PHF10, C5orf34

Targets supported by Microarrays, RNA-Seq, pSILAC (26):
ATAD3A, AURKA, FXR1, IFI16, COL1A1, SNAP23, RIOX2, KIF2C, CCDC86, PCLAF, MUC1, PCNA, ARPC1B, JUP, MISP, PACSIN3, POLR2L, ORC1, DNM2, GPATCH4, TIMM13, AURKB, RFC3, PLOD1, GTF3C5,
SNX9

Targets supported by Microarrays, pSILAC (71):
NOL8 PPAN SNRPF RCC1 PRPH TFB2M KRT14 PBX1 TIMM8B CUX2 ANPEP ALDH3B2 PES1 TERF2 SRBD1 SLU7 LAS1L ANAPC4 ZNF740 COL6A5 KRI1 FLII ARPC4 TFAP4 MPHOSPH10
ANAPC5 GNB4 SP3 NONO DKC1 EHD2 MCAM COLGALT1 PGM5 SHMT2 DDX51 TOPBP1 SRSF3 ALDOB PABPC4 UTP25 DDX3X TCOF1 CLTA EIF2S2 DCUN1D5 NOSIP DHX33 SPIN3 NOC3L
KRT17P2 TPM1 FOXRED2 DCTN3 INA SNRPD3 NPM3 CCAR2 SEPTIN2 IGFBP7 BABAM2 EIF3M POLR2J GOLGA7 THOC6 SNRPB DDX50 CKAP4 NMNAT1 MCM7 BCCIP

Targets supported by Other (76):
ABHD16B, ARHGAP30, ARID3C, ATP5MJ, ATP6V1G2, AVIL, AVPR1B, CCDC157, CCNL2, CCS, CDC26, CFAP46, CFAP73, CLK4, CTAG1B, DQX1, EGFL8, EIF4A1, ENSG00000124593, FAM20C, FAU, FTL, GATD1, GDF11, GDF9,
GPX1, HEATR6, HES6, HOXB6, HOXD9, LCE1A, LDHB, LOC100288637, LYG1, MOSPD3, MPZL3, MT-CO2, MT-ND1, NACA, NBPF3, NSF, OLFM2, OR6N2, PICK1, PIGP, PNLIPRP1, PRY, ROPN1, RPL10, RPL11,
RPL13A, RPL18, RPL23A, RPL26, RPL3, RPL41, RPL6, RPL7, RPLP1, RPS10, RPS18, RPS2, RPS20, RPS3, RPS8, RPS9, RPSA, RUNX3, SLC39A12, SUGP2, TMIGD1, TUBG2, VSIR, XKR3, ZNF331,
ZNF558

Targets supported by Other, PAR-CLIP (7):
- FTH1 (ferritin heavy chain 1)
- LAD1 (ladinin 1)
- MT-ND4 (mitochondrially encoded NADH dehydrogenase 4)
- RNF123 (ring finger protein 123)
- RORC (RAR related orphan receptor C)
- RPS27 (ribosomal protein S27)
- ZNF669 (zinc finger protein 669)

Targets supported by Other, RNA-Seq (4):
ALX3 CCDC150 CHRNA1 UTS2R

Targets supported by Other, pSILAC (1):
- EIF3L (eukaryotic translation initiation factor 3 subunit L)

Targets supported by PAR-CLIP (484):
AAR2 ABHD17C ABHD18 ACOT8 AGPAT4 AKAP8 ALKBH5 AMD1 AMMECR1L AMOTL2 ANAPC16 ANKRD30B AP5S1 APOLD1 ARF1 ARHGEF40 ARMC5 ASB8 ASNSD1 ASXL2 ATG2A ATG5 ATP1B1 ATP8B4 ATXN1
ATXN1L ATXN7L3 BAG6 BAIAP2L1 BAP1 BASP1 BBIP1 BCL2 BEND4 BICC1 BORCS7 BRD4 BTG2 C19orf12 C1orf52 C1QTNF6 C2orf42 C9orf152 CAP1 CASP2 CAV3 CBX6 CCDC124 CCDC134 CCDC14
CCN3 CCNG1 CCNK CCR5 CDC14A CDK12 CDK2AP2 CEBPB CELF1 CENPVL3 CERKL CERS6 CES2 CHD4 CHN1 CHRFAM7A CIAO2A CLK2 CLK3 CMPK1 CNBP CNN2 CNOT8 COA1 COP1
COX10 COX8A COXFA4 CPLANE1 CRB2 CREBL2 CREBZF CRK CTC1 CTDSPL2 CUL4B CUX1 DAD1 DARS2 DAZAP2 DBNDD2 DCAF7 DCPH1 DCPS DCTN5 DCTPP1 DDR1 DEK DHX38 DIDO1
DLG5 DNAJA1 DNAJC14 DNAJC28 DNMT3B DPP9 DPYSL2 DR1 DUSP11 DUSP8 EDC4 EDF1 EDIL3 EFCAB8 EGFR EIF3I ELAVL1 ELK4 ELOA ELP5 ELP6 EMSY ENO1 ENSG00000197991 ENSG00000249209
EPN1 ERCC6L2 EZR FAAP24 FAF2 FBXO32 FBXO46 FBXW11 FBXW2 FHIP2B FIGN FNBP4 FOXK1 FYN FZR1 GADD45B GAL GANAB GATAD1 GATAD2A GATC GCC1 GDI1 GFM1 GFOD2
GGA3 GLB1 GLRX2 GMPPB GNA11 GNL3 GOLPH3L GPATCH8 GPR156 GPR27 GPS1 GRAMD1B GRIK3 GRINA GRK2 GSE1 HACD3 HDGFL2 HMBOX1 HMCN1 HOXC11 HSPA8 HYPK ICAM4 IFNAR2
IGF2BP2 IGF2BP3 IL1A ILRUN INIP INO80D INTS7 INTS8 ITGA6 IZUMO1R JDP2 JPH1 KBTBD8 KDR KEAP1 KIFC3 KLHL11 KLHL26 KLHL33 KTI12 LAMTOR1 LAPTM4B LARS2 LCT LDAF1
LGI4 LMAN2 LOC112694756 LOC128125822 LPIN2 LRATD2 LRRC52 LRRC8D LYPLA2 MAFK MALT1 MAML3 MANEA MAPK8 MARCHF7 MBTPS2 MCF2L MECP2 MED21 MED28 MEPCE MFF MGAM2 MGST2 MIB1
MIER2 MLLT1 MLXIPL MOCOS MPDU1 MPHOSPH8 MRE11 MRFAP1 MRPL35 MRPS18C MRPS33 MRPS5 MSANTD4 MSANTD7 MT-CYB MT-ND5 MTMR9 MTPAP MTRFR MTRR MTX3 MYL12B MYO1E NAA30 NAA40
NADK NBN NCKAP1L NDST2 NDUFA12 NDUFC2 NDUFS5 NEK5 NETO2 NHLRC1 NHSL3 NKTR NLE1 NMNAT3 NOD1 NR2C2 NRAP NSMF NSUN4 NUAK2 NUDT22 NUP58 NUP88 OAZ1 ONECUT2
OR2C3 OXCT1 PAFAH1B3 PAGR1 PAPPA PARD3 PARVA PCBP2 PCDH18 PCM1 PDE3A PDIK1L PER1 PFN2 PGAP2 PGM2L1 PHAF1 PHF12 PHLPP1 PHRF1 PIK3C2B PIM3 PITX1 PKD1 PLA2G15
PLCB1 PLCB3 PLD2 PLEKHB2 PLIN2 PMVK PNPO POGK POLI PPP1R15B PPP2CA PPP2R2C PRKAR2B PRRG4 PRSS56 PTMS PTOV1 PTPA PUF60 PVR PYGB PYGL PYURF QPRT RAB10
RAB40C RAD50 RAP1GDS1 RASSF9 RBFOX2 RBM12B RBM15 RBM23 RBM34 RBMXL1 RCOR1 RERG REST RITA1 RNASE6 RNF125 RNF169 RNF187 RNF216 RNF40 RPL35A RPRD1B RPRD2 RPS14 RTL6
RTN4 RUSC1 S1PR1 SAMD8 SAV1 SCML1 SDHC SDR16C5 SENP5 SERBP1 SERF2 SETD7 SH3GL1 SHROOM3 SIKE1 SKA2 SLC22A23 SLC29A2 SLC35G5 SLC35H1 SLC6A8 SLC7A6 SLC7A6OS SMARCA5 SMARCD2
SMNDC1 SMOC1 SMUG1 SMYD5 SNAPIN SNRK SNX5 SOCS4 SOX4 SPATA2 SPATS2 SPATS2L SPEN SPIN4 SPINT2 SPOP SPRING1 SSBP1 STAG2 STARD3NL STARD7 STAT5B STING1 SUMO3 SZRD1
TADA2B TAGLN2 TARBP2 TCP11L2 TDG TECR TEPSIN THAP12 TLE3 TMBIM6 TMEM127 TMEM170A TMEM186 TMEM205 TMEM237 TMEM60 TMEM64 TMEM9 TNFRSF8 TNRC6A TOM1L2 TOX4 TRAPPC10 TRIB1 TRIR
TSPYL1 TSTD2 TUBGCP2 TWF1 UBE2D3 UBE2Q1 UBE2Z UBL7 UBTD2 ULK1 UQCR10 URM1 USP19 USP49 USP7 USPL1 VASP VCL VPS26B WDCP WDR20 WDR59 WDR5B WDR91 XDH
XKR6 XPC YWHAH YWHAQ ZBTB38 ZBTB40 ZBTB7B ZC3H10 ZC3H6 ZFP36 ZNF197 ZNF217 ZNF224 ZNF24 ZNF286A ZNF3 ZNF318 ZNF408 ZNF441 ZNF518A ZNF574 ZNF589 ZNF629 ZNF703 ZNF706
ZNF71 ZNF714 ZNF737 ZNF746 ZNF821 ZNFX1 ZNRD2 ZRANB1 ZSCAN25

Targets supported by PAR-CLIP, RNA-Seq (55):
AKIRIN2 ATF7 BCL11A CACNA1G CCNB1IP1 CCND1 CD58 CD63 CDKN1A CLDN12 CRIPTO CTSL CYYR1 DRG1 E2F7 EMC4 EPCAM FGF2 FOXC1 GINS4 GPRC5A HLA-B HM13 IRS1 ITGB5
LY6E MEF2D MMP23B MMS22L MPHOSPH6 MRPL38 NOPCHAP1 PAG1 PCOLCE2 PDE4D PMAIP1 PPP2R2A PRSS23 PSME1 RNF167 SERTM1 SIK1 SLC16A13 SLC39A14 SLC3A2 SQSTM1 SRP19 TENT5A TMEM123 TPD52
TRIP10 TSC22D1 TUBA1C ZC3H3 ZFYVE28

Targets supported by PAR-CLIP, RNA-Seq, pSILAC (1):
ARPC5L

Targets supported by PAR-CLIP, pSILAC (1):
YBX3

Targets supported by RNA-Seq (675):
AACS AARS2 AASS ABCC6 ABCD2 ABCF2-H2BK1 ABHD15 ABHD17A ABHD8 ACAD11 ACBD7 ACOT13 ACSF2 ADAMTS2 ADAMTS4 ADGRE5 ADORA2A ADRA2B AEBP1 AFAP1L2 AGBL1 AHSG AIM2 AKAIN1 AKAP13
AKAP8L ALOX5 ALPK3 ANKRD65 ANOS1 ANXA1 ANXA3 APOBEC2 APOE ARHGAP11B ARHGAP27 ARHGAP4 ARHGAP42 ARHGAP44 ARHGEF39 ARL5A ARSF ARX ASAH2 ASB2 ASF1A ASIC1 ATAD3C ATF3 ATP2A3
B3GALT6 B4GALT4 BAIAP3 BCAN BEGAIN BHLHE23 BLMH BMAL1 BMF BMP4 BMP7 BOC BST2 BTBD17 BTBD19 C1orf21 C20orf204 C9orf72 CABLES2 CACNG5 CALB2 CAMK2B CAPG CAPN15 CAPN5
CCDC183 CCHCR1 CCL1 CCND3 CCPG1 CD109 CD163 CD248 CD38 CD40 CD44 CD72 CD82 CD9 CDC20B CDC42EP1 CDC42EP2 CDH23 CDH5 CDHR3 CDK5RAP1 CDKAL1 CDX2 CEBPZOS CEP104
CETN3 CFAP58 CHAT CHN2 CHODL CHST2 CKM CLDN10 CLDN4 CLEC14A CLK1 CNTF COL13A1 COL16A1 COL19A1 COL4A5 COL9A1 COLGALT2 COQ8A COQ9 COX7A1 CPNE5 CRACR2B CRISPLD2 CRYZ
CSDC2 CT83 CTAGE8 CTNNAL1 CTPS1 CTSA CWC27 CYB561A3 CYP2S1 CYP4V2 DAND5 DCBLD1 DCXR DDIT3 DDX11 DDX47 DERL2 DGKG DLGAP2 DLK1 DLL3 DLL4 DMBT1 DMRTA1 DNAJC22
DOT1L DPM1 DSCC1 DSP DUS3L DYNLT4 E2F2 EEF1AKMT4 EEPD1 EHHADH ELN ELOVL2 ELP4 EMC10 EMP2 EN2 ENTR1 ENTREP3 EPB41 EPHA1 EPHB1 EPOR EPPK1 ERICH3 ESPN
ESRRG ETAA1 EXOC1L EXOSC4 EXTL1 EYS FAM111B FAM174B FAM53C FAM78A FANCB FARP2 FAT1 FAT2 FBF1 FDPS FES FGF19 FHIP1A FIP1L1 FKBP5 FLRT1 FMNL3 FOXO1 FOXO6
FOXP1 FZD10 GABRQ GALNT13 GALNT5 GAMT GATA5 GATM GBA3 GBX2 GCK GCNT2 GEMIN6 GGH GGT5 GJB7 GLDC GLIPR2 GNAL GNG8 GOLPH3 GPAT2 GPC3 GPC6 GPR142
GPR3 GPT GRM4 GSTT2B H1-0 H4C11 HAPLN4 HCK HDAC9 HEPH HERPUD1 HES4 HES5 HEYL HHAT HMGN5 HPCA HPCAL1 HPSE HRC HSD17B7 HSPA2 ICOSLG IDI1 IER5
IFI6 IFITM10 IFRD1 IGF2 IGFBP2 IGFBP6 IGSF21 IL17RC IL17RE IL4R INMT INPPL1 INSM2 INSRR IP6K3 IQSEC2 IRF4 ISG15 ITGA1 ITPK1 JMJD4 JUNB KANK3 KAZN KCNE5
KCNF1 KCNIP3 KCNJ3 KIAA1614 KIF19 KIF20B KLF16 KLF5 KNL1 KPNA4 KREMEN1 KRT7 KYNU L1TD1 L2HGDH LAMA5 LAMC2 LAMC3 LAP3 LAPTM5 LAYN LDHA LEFTY2 LFNG LGALS9
LHX1 LHX5 LIN9 LIPG LNX1 LRP2BP LRRC53 LRRTM1 LRTM2 LSMEM1 LSP1 LTBP4 LYN LYNX1 LYPLAL1 MAFB MAGOH MAL MANBAL MAP6D1 MAP7D3 MAPK1 MATN2 MBNL3 MCEE
MCFD2 MCTP2 MEGF6 MELTF METTL25 MFSD2A MGLL MITD1 MKRN3 MLPH MN1 MPV17L2 MRGPRF MRPL10 MRPL34 MTBP MUC19 MXD3 MYBL1 MYCL MYL7 MYLK2 MYMX MYO7A MYOM2
NANOS1 NAPA NDRG2 NDUFAF2 NECAB3 NEK7 NET1 NEUROD6 NFATC4 NFKBIB NGB NGEF NIFK NINJ1 NIPSNAP2 NKPD1 NKX6-1 NOTCH2 NOTCH3 NOTUM NPC2 NPHS1 NPPB NPPC NPW
NR5A2 NRGN NRK NTRK1 NTSR1 OLFML2B OPRD1 OR2A1 OSBP2 OTOGL OXTR P2RX1 P2RY2 P4HA2 PABPC5 PAIP2B PAK4 PALD1 PAQR9 PAX5 PBXIP1 PCDH20 PCDHB11 PCDHB12 PCDHB13
PCDHB3 PCDHB4 PCDHB8 PCP4 PCSK5 PDE4A PDE4C PDE5A PDGFB PDIA6 PDK3 PDLIM3 PDPN PDZRN3 PEX2 PFKFB4 PGAM2 PGAP6 PGF PGRMC1 PHLDB2 PHOX2B PHYHD1 PHYHIP PITPNC1
PITX2 PKM PKP2 PLAUR PLCH2 PLD1 PLD3 PLEKHG3 PLEKHO2 PLK2 PLPP7 PLS3 PMEL PODN POLM POLR3C POSTN POU3F4 POU5F1 PPIC PPP1R14A PPP1R15A PRAG1 PRDM6 PRKAR2A
PRKCG PRKCZ PRMT2IP PRODH PROM1 PRSS35 PRX PSME2 PSTPIP1 PTCH1 PTCH2 PTP4A3 PTPN18 PTPN3 PTS PTX4 PUSL1 PXDC1 RAB37 RASGEF1B RASSF8 RBFOX1 RBMS2 RCN1 REEP6
REM1 REM2 RGPD6 RGPD8 RHOB RIOK3 RND3 RNF114 ROR2 RPF2 RRH RRP12 RTKN2 RUMY1 RXFP3 S100A1 S100A10 S100A11 S100A13 SALL3 SARS1 SASH1 SCN5A SCNN1A SCNN1D
SCP2 SCUBE2 SCX SDF4 SDK2 SEC61B SEMA3A SEMA3D SEMA5A SERPINB1 SERPINF1 SERTAD1 SFRP2 SGCZ SGO1 SHMT1 SIM1 SIMC1 SIT1 SLC18A2 SLC19A3 SLC1A7 SLC30A8 SLC32A1 SLC4A11
SLC5A12 SLC8B1 SLC9A1 SLC9A8 SLPI SMPD1 SMYD1 SNHG32 SOWAHC SOX1 SP100 SPATA31E1 SPCS2 SPG21 SPIDR SPINK6 SPRY4 SPTBN4 SRGAP2B SRGAP2C SRL SSBP4 SSH3 SSTR1 SSTR2
ST18 ST3GAL6 STARD8 STAT1 STK11 STRIP2 STX3 STXBP2 SUSD2 SUV39H2 SYN2 SYNDIG1 SYT7 TAF13 TAF1D TAL1 TALDO1 TBC1D2B TBC1D31 TCEAL9 TCF15 TCIRG1 TCP10L TENM3 TENT5B
TGFB3 TGIF2 THBS1 THBS4 THSD4 TIMM23B-AGAP6 TMEM132D TMEM132E TMEM165 TMEM184A TMEM191B TMEM191C TMEM201 TMEM204 TMEM250 TMEM255B TMEM278 TMEM63C TNFRSF11A TNFRSF18 TNFRSF1B TNFSF9 TNIP1 TNNI1 TP53I13
TP73 TPCN1 TPM2 TPP2 TRIAP1 TRIM22 TRIM26 TRIM54 TRIM59 TRMT10C TSLIG1 TSPAN11 TSPAN12 TSPAN15 TSPAN18 TSPAN4 TTLL12 TYMP TYMS UBA7 UBC UCP2 UGDH UNC45B UNC5CL
UST UTP14A VEPH1 VSIG2 VSNL1 VWA1 VWA5B2 VWDE WASHC2A WASHC2C WDFY1 WDR62 WDR72 WFIKKN2 WNT9A WWTR1 YPEL2 ZDHHC11B ZDHHC9 ZFAND4 ZFP36L1 ZFP42 ZGRF1 ZMAT3 ZNF100
ZNF117 ZNF138 ZNF221 ZNF28 ZNF296 ZNF385D ZNF439 ZNF454 ZNF486 ZNF488 ZNF516 ZNF527 ZNF578 ZNF585A ZNF600 ZNF66 ZNF682 ZNF730 ZNF732 ZNF750 ZNF829 ZNF850 ZNF875 ZNF90 ZSCAN10

Targets supported by RNA-Seq, Western Blot (2):
MET, E2F1

Targets supported by Western Blot (3):
- CASP3 (caspase 3)
- MMP2 (matrix metallopeptidase 2)
- MMP9 (matrix metallopeptidase 9)

Targets supported by pSILAC (7):
ACTR5 EIF2AK2 NTHL1 NUP50 POP5 RPS15 SAMD10
